# PSAT deficiency

Organism: Caenorhabditis elegans
Source: Alliance of Genome Resources disease annotations
Evidence codes: IEA electronic annotation

A serine deficiency that has material basis in deficiency of phosphoserine aminotransferase and is characterized by low concentartions of serine and flycine in plasma and cerebrospinal fluid.

Associated genes (1):
- F26H9.5 (putative phosphoserine aminotransferase): implicated via orthology, IEA based on PSAT1 (Hsa), SER1 (Sce)

Identifier: DOID:0050723
Synonyms: phosphoserine aminotransferase deficiency; PSATD
Parent terms: is a serine deficiency; is a microcephaly; is a visual epilepsy; is a Psychomotor Disorders
